Organism: Homo sapiens
Source: miEAA, GO Annotations indirect mature

microRNAs (194):
hsa-miR-1-3p, hsa-miR-103a-3p, hsa-miR-10b-3p, hsa-miR-1203, hsa-miR-122-5p, hsa-miR-1224-5p, hsa-miR-124-5p, hsa-miR-125a-5p, hsa-miR-1282, hsa-miR-1293, hsa-miR-1296-5p, hsa-miR-1305, hsa-miR-130b-3p, hsa-miR-132-3p, hsa-miR-1321, hsa-miR-146a-3p, hsa-miR-149-3p, hsa-miR-183-3p, hsa-miR-1909-5p, hsa-miR-190a-3p, hsa-miR-1910-5p, hsa-miR-193b-3p, hsa-miR-194-3p, hsa-miR-19b-3p, hsa-miR-203b-5p,
hsa-miR-210-3p, hsa-miR-2116-5p, hsa-miR-212-3p, hsa-miR-22-5p, hsa-miR-2467-3p, hsa-miR-26b-5p, hsa-miR-2861, hsa-miR-2909, hsa-miR-301a-5p, hsa-miR-301b-5p, hsa-miR-3064-3p, hsa-miR-30a-3p, hsa-miR-30a-5p, hsa-miR-30b-5p, hsa-miR-30c-5p, hsa-miR-30d-3p, hsa-miR-30d-5p, hsa-miR-30e-3p, hsa-miR-30e-5p, hsa-miR-3150b-3p, hsa-miR-3153, hsa-miR-3156-3p, hsa-miR-3174, hsa-miR-3179, hsa-miR-3197,
hsa-miR-330-5p, hsa-miR-335-3p, hsa-miR-335-5p, hsa-miR-362-3p, hsa-miR-363-5p, hsa-miR-3646, hsa-miR-3662, hsa-miR-3671, hsa-miR-3678-3p, hsa-miR-3689d, hsa-miR-375-3p, hsa-miR-379-3p, hsa-miR-380-3p, hsa-miR-383-5p, hsa-miR-3915, hsa-miR-3921, hsa-miR-3936, hsa-miR-3938, hsa-miR-3942-3p, hsa-miR-3973, hsa-miR-411-3p, hsa-miR-4301, hsa-miR-4436b-3p, hsa-miR-4452, hsa-miR-4455,
hsa-miR-4483, hsa-miR-4487, hsa-miR-4495, hsa-miR-4505, hsa-miR-452-3p, hsa-miR-4524a-3p, hsa-miR-455-3p, hsa-miR-4632-5p, hsa-miR-4639-3p, hsa-miR-4649-3p, hsa-miR-4653-5p, hsa-miR-4659a-3p, hsa-miR-4659b-3p, hsa-miR-4677-5p, hsa-miR-4689, hsa-miR-4697-3p, hsa-miR-4715-3p, hsa-miR-4725-5p, hsa-miR-4728-5p, hsa-miR-4738-3p, hsa-miR-4739, hsa-miR-4755-5p, hsa-miR-4756-5p, hsa-miR-4760-5p, hsa-miR-4761-3p,
hsa-miR-4766-5p, hsa-miR-4780, hsa-miR-4784, hsa-miR-4789-3p, hsa-miR-485-5p, hsa-miR-496, hsa-miR-5006-3p, hsa-miR-5009-3p, hsa-miR-5011-5p, hsa-miR-510-3p, hsa-miR-5100, hsa-miR-520a-3p, hsa-miR-532-3p, hsa-miR-545-5p, hsa-miR-548a-5p, hsa-miR-548ab, hsa-miR-548ad-5p, hsa-miR-548ae-5p, hsa-miR-548ak, hsa-miR-548am-5p, hsa-miR-548ap-5p, hsa-miR-548aq-5p, hsa-miR-548ar-5p, hsa-miR-548as-5p, hsa-miR-548au-5p,
hsa-miR-548ay-5p, hsa-miR-548b-5p, hsa-miR-548bb-5p, hsa-miR-548c-5p, hsa-miR-548d-5p, hsa-miR-548h-5p, hsa-miR-548i, hsa-miR-548j-5p, hsa-miR-548o-5p, hsa-miR-548w, hsa-miR-548y, hsa-miR-5580-3p, hsa-miR-559, hsa-miR-5692a, hsa-miR-5693, hsa-miR-5694, hsa-miR-5707, hsa-miR-574-5p, hsa-miR-577, hsa-miR-5787, hsa-miR-593-5p, hsa-miR-607, hsa-miR-6075, hsa-miR-6124, hsa-miR-6134,
hsa-miR-615-3p, hsa-miR-623, hsa-miR-6718-5p, hsa-miR-6722-5p, hsa-miR-6733-5p, hsa-miR-6735-5p, hsa-miR-6739-5p, hsa-miR-6745, hsa-miR-6746-3p, hsa-miR-6748-5p, hsa-miR-6756-5p, hsa-miR-6765-5p, hsa-miR-6766-5p, hsa-miR-6777-3p, hsa-miR-6780b-3p, hsa-miR-6785-5p, hsa-miR-6801-5p, hsa-miR-6808-3p, hsa-miR-6818-5p, hsa-miR-6851-5p, hsa-miR-6858-5p, hsa-miR-6867-5p, hsa-miR-6868-3p, hsa-miR-6869-5p, hsa-miR-6870-3p,
hsa-miR-6873-3p, hsa-miR-6875-3p, hsa-miR-6879-5p, hsa-miR-6880-5p, hsa-miR-6883-5p, hsa-miR-6884-5p, hsa-miR-6888-5p, hsa-miR-7110-3p, hsa-miR-7154-5p, hsa-miR-7162-3p, hsa-miR-765, hsa-miR-7843-5p, hsa-miR-7847-3p, hsa-miR-7973, hsa-miR-8060, hsa-miR-8061, hsa-miR-8068, hsa-miR-8485, hsa-miR-93-5p

microRNA set: regulation of intracellular protein transport (GO:0033157)
